Gene set: Neonatal Hemochromatosis
Species: Homo sapiens
Database: Harmonizome dataset DisGeNET Gene-Disease Associations
Link: https://www.disgenet.org/browser/0/1/0/C0268059
Set type: disease
Association: gene-disease associations curated from genetic association studies
Measurement: genetic association by data aggregation from genome-wide association and other genetic association studies

Genes (11):
- HJV (hemojuvelin BMP co-receptor)
- TFR2 (transferrin receptor 2)
- TP53 (tumor protein p53)
- SP110 (SP110 nuclear body protein)
- HMGN4 (high mobility group nucleosomal binding domain 4)
- AFP (alpha fetoprotein)
- CDKL5 (cyclin dependent kinase like 5)
- EDN1 (endothelin 1)
- HFE (homeostatic iron regulator)
- CXCL5 (C-X-C motif chemokine ligand 5)
- PTH (parathyroid hormone)
